Disease: Hyperthyroxinemia, Familial Dysalbuminemic
Species: Homo sapiens
Database: DisGeNET, all sources
UMLS: C0342185
Class: Disease or Syndrome

Score 0.3 or more (2):
ALB PORCN

Score below 0.1, mostly text-mined (10):
- SERPINA7 (serpin family A member 7)
- OXA1L (OXA1L mitochondrial inner membrane insertase)
- SACM1L (SAC1 like phosphatidylinositide phosphatase)
- ADH5 (alcohol dehydrogenase 5 (class III), chi polypeptide)
- GC (GC vitamin D binding protein)
- HCCS (holocytochrome c synthase)
- SHBG (sex hormone binding globulin)
- TRT-AGT7-1 (tRNA-Thr (AGT) 7-1)
- TXNRD2 (thioredoxin reductase 2)
- ALDH1L1 (aldehyde dehydrogenase 1 family member L1)
